SMTNL1 (Homo sapiens): relations recorded in curated interaction databases

SMTNL1 interacts with ADAMTS13 (BioGRID) [PMID 33961781]; CEP250 (BioGRID) [PMID 33961781]; EGFR (BioGRID) [PMID 28065597]; H1-10 (IntAct/BioGRID) [PMID 30021884]; SH3GL1 (BioGRID) [PMID 33961781].